# GO0034332 adherens junction organization

Organism: Homo sapiens
Source: miEAA, miRWalk GO mature

microRNAs (88):
- hsa-miR-29c-3p
- hsa-miR-296-3p
- hsa-miR-1303
- hsa-miR-10b-5p
- hsa-miR-155-5p
- hsa-miR-27b-5p
- hsa-miR-103a-3p
- hsa-miR-15b-5p
- hsa-miR-378a-3p
- hsa-miR-30c-5p
- hsa-miR-644a
- hsa-miR-423-5p
- hsa-miR-128-3p
- hsa-miR-9-5p
- hsa-miR-194-5p
- hsa-miR-26b-5p
- hsa-miR-935
- hsa-miR-615-3p
- hsa-miR-652-3p
- hsa-miR-101-3p
- hsa-miR-93-5p
- hsa-miR-204-5p
- hsa-miR-29b-3p
- hsa-miR-132-3p
- hsa-let-7e-5p
- hsa-miR-92a-3p
- hsa-miR-16-5p
- hsa-miR-1226-3p
- hsa-miR-122-5p
- hsa-miR-25-3p
- hsa-miR-93-3p
- hsa-miR-211-5p
- hsa-miR-221-3p
- hsa-miR-608
- hsa-miR-1180-3p
- hsa-miR-149-5p
- hsa-let-7a-5p
- hsa-miR-324-5p
- hsa-miR-196a-5p
- hsa-miR-326
- hsa-miR-138-5p
- hsa-miR-216a-5p
- hsa-miR-30a-5p
- hsa-miR-192-5p
- hsa-miR-145-5p
- hsa-miR-124-3p
- hsa-miR-15a-5p
- hsa-miR-877-5p
- hsa-miR-99b-5p
- hsa-miR-484
- hsa-miR-330-3p
- hsa-miR-99b-3p
- hsa-miR-769-3p
- hsa-miR-215-5p
- hsa-miR-324-3p
- hsa-miR-342-3p
- hsa-miR-661
- hsa-miR-1229-3p
- hsa-miR-744-5p
- hsa-miR-195-5p
- hsa-miR-137-3p
- hsa-miR-346
- hsa-miR-197-3p
- hsa-miR-29a-3p
- hsa-miR-100-5p
- hsa-miR-224-5p
- hsa-miR-185-5p
- hsa-miR-34a-5p
- hsa-miR-455-3p
- hsa-let-7c-5p
- hsa-miR-106b-5p
- hsa-miR-877-3p
- hsa-miR-31-5p
- hsa-miR-186-5p
- hsa-miR-222-3p
- hsa-miR-1227-3p
- hsa-miR-193b-3p
- hsa-miR-1307-3p
- hsa-miR-361-5p
- hsa-let-7b-5p
- hsa-miR-331-3p
- hsa-miR-10a-5p
- hsa-miR-320a-3p
- hsa-miR-3176
- hsa-miR-375-3p
- hsa-miR-335-5p
- hsa-miR-1-3p
- hsa-miR-1295a
